Structure: regenerating fin
Species: Danio rerio
Database: Alliance of Genome Resources curated wild-type expression
Description: Fin undergoing the process of regeneration.
Identifier: ZFA:0001269
Synonyms: regenerating fins
Parent terms: is a fin
Child terms with annotated genes: blastema (5); regeneration epithelium (2)
Aspect: zebrafish anatomy

Genes expressed here (28):
- lef1 (lymphoid enhancer binding factor 1): (Adult, immunohistochemistry) PMID:19015519
- fam53b (family with sequence similarity 53 member B): (Adult, RNA in situ) PMID:19014929; (Larval:Day 5, RNA in situ) PMID:19014929
- shha (sonic hedgehog signaling molecule a): (Larval:Day 4, RNA in situ) PMID:16292774; (Adult, RNA in situ) PMID:24278401
- kcnh2a (potassium voltage-gated channel subfamily H member 2a): (Adult, RT-PCR) PMID:34534441
- rspo1 (R-spondin 1): (Larval:Day 4, RNA in situ) PMID:18495758; (Larval:Day 5, RNA in situ) PMID:18495758; 1 more
- msx1b (muscle segment homeobox 1b): (Larval:Protruding-mouth, RNA in situ) PMID:19133254
- col10a1a (collagen, type X, alpha 1a): (Adult, RT-PCR) PMID:16959242; (Larval:Day 4, RNA in situ) PMID:16292774
- col10a1b (collagen, type X, alpha 1b): (Adult, RNA in situ) PMID:24278401
- ihha (Indian hedgehog signaling molecule a): (Larval:Day 4, RNA in situ) PMID:16292774; (Adult, RT-PCR) PMID:16959242
- gja1b (gap junction protein alpha 1b): (Adult, immunohistochemistry) PMID:18406403; (Adult, RNA in situ) PMID:18406403; 1 more
- dusp6 (dual specificity phosphatase 6): (Larval:Protruding-mouth, RNA in situ) PMID:19133254
- bmp6 (bone morphogenetic protein 6): (Adult, RT-PCR) PMID:16959242
- erbb2 (erb-b2 receptor tyrosine kinase 2): (Adult, immunohistochemistry) PMID:19133254
- angptl2b (angiopoietin like 2b): (Adult, RT-PCR) PMID:15939380; (Adult, RNA in situ) PMID:15939380
- runx2a (RUNX family transcription factor 2a): (Adult, RT-PCR) PMID:16959242
- bmp2b (bone morphogenetic protein 2b): (Adult, RT-PCR) PMID:16959242
- dlx5a (distal-less homeobox 5a): (Larval:Day 5, RNA in situ) PMID:18495758; (Adult, RNA in situ) PMID:24278401
- evx1 (even-skipped homeobox 1): (Adult, RNA in situ) PMID:24278401
- bcl2a (BCL2 apoptosis regulator a): (Adult, RT-PCR) PMID:22096078
- tsc22d3 (TSC22 domain family, member 3): (Larval:Protruding-mouth, RT-PCR) PMID:17848559
- msx1a (muscle segment homeobox 1a): (Larval:Day 5, RNA in situ) PMID:18495758
- nsd2 (nuclear receptor binding SET domain protein 2): (Adult, RT-PCR) PMID:20946879
- fkbp5 (FKBP prolyl isomerase 5): (Larval:Protruding-mouth, RT-PCR) PMID:17848559
- runx2b (RUNX family transcription factor 2b): (Adult, RT-PCR) PMID:16959242
- sox9a (SRY-box transcription factor 9a): (Adult, RT-PCR) PMID:16959242
- aldh1a2 (aldehyde dehydrogenase 1 family, member A2): (Larval:Day 5, RNA in situ) PMID:18495758
- sox9b (SRY-box transcription factor 9b): (Larval:Protruding-mouth, RT-PCR) PMID:17848559; (Adult, RT-PCR) PMID:16959242
- mmp9 (matrix metallopeptidase 9): (Adult, RNA in situ) PMID:24278401

Further genes annotated to more specific terms (3):
pcna, dpt, junbb
